Organism: Rattus norvegicus
Source: Rat Genome Database disease ontology annotations
Evidence codes: ISO sequence orthology

Genes annotated directly (1):
- Il10 (interleukin 10): ISO PMID:22583692

Disease: ocular tuberculosis
A tuberculosis that is located in some eye, has material basis in Mycobacterium tuberculosis, and has symptom inflamed eyes.
Identifier: DOID:0070344
Synonyms: ocular tuberculoses
Parent terms: is a tuberculosis; is a Bacterial Eye Infections
